HP_ABNORMALITY_OF_FIBRINOLYSIS
Homo sapiens, MSigDB 2026.2.Hs, Human Phenotype Ontology

Abnormality of fibrinolysis. Clinical phenotype characterized by delayed bleeding accelerated break down of blood clot (fibrinolysis) []

Exact source: HP:0040224

Members (8):
- GNA14 (G protein subunit alpha 14)
- HLA-DQB1 (major histocompatibility complex, class II, DQ beta 1)
- HLA-DRB1 (major histocompatibility complex, class II, DR beta 1)
- HMOX1 (heme oxygenase 1)
- PSMB9 (proteasome 20S subunit beta 9)
- SERPINE1 (serpin family E member 1)
- SERPINF2 (serpin family F member 2)
- STAT2 (signal transducer and activator of transcription 2)
